# RNA polymerase II transcription repressor complex

Organism: Mus musculus
Source: Gene Ontology annotations
Aspect: cellular component
Evidence codes: IDA direct assay; IEA electronic annotation; ISO sequence orthology

A protein complex, located in the nucleus, that possesses activity that prevents or downregulates transcription from a RNA polymerase II promoter.

Genes annotated directly (7):
- Ddx20 (DEAD box helicase 20): part of, IDA PMID:12007404
- Etv3 (ets variant 3): part of, IDA PMID:12007404
- Hdac2 (histone deacetylase 2): part of, IDA PMID:12007404
- Hdac5 (histone deacetylase 5): part of, IDA PMID:12007404
- Tbx15 (T-box 15): part of, IDA PMID:17584735; IEA
- Tbx18 (T-box18): part of, IDA PMID:17584735; IEA
- Tbx22 (T-box 22): part of, IEA

Genes annotated directly: part of, IEA; ISO (4):
E2f6, Foxo3, Lin54, Tfdp1

Genes annotated directly: part of, ISO (4):
Bin1 Max Mga Myc

Further genes annotated to more specific terms (8):
Ctnnbip1 Mnt Mxi1 Dr1 Drap1 Ctnnb1 Lin52 Mxd1

Identifier: GO:0090571
Parent terms: is a transcription repressor complex; is a nuclear protein-containing complex
Child terms with annotated genes: negative cofactor 2 complex (2); DRM complex (1); Mad-Max complex (4); beta-catenin-ICAT complex (2)
